# velocity of movement variant WBPhenotype:0004025

Organism: Caenorhabditis elegans
Source: WormEnrichr library Phenotypes WormBase 2018
Set type: genes associated with a phenotype

Genes (17):
asp-9, daf-2, dop-1, egl-42, frh-1, gpa-10, ins-22, nhr-95, npr-7, odr-3, plp-1, ser-6, tbh-1, trpl-5, tyra-2, unc-9, zyg-9
